GO term: mitotic chromosome movement towards spindle pole
Species: Bos taurus
Database: Gene Ontology annotations
Description: The cell cycle process in which the directed movement of chromosomes from the center of the spindle towards the spindle poles occurs. This mediates by the shortening of microtubules attached to the chromosomes, during mitosis.
Identifier: GO:0007079
Synonyms: chromosome migration to spindle pole during mitosis; chromosome movement towards spindle pole during mitosis; mitotic chromosome movement to spindle pole; mitotic sister chromosome movement towards spindle pole; sister chromosome movement towards spindle pole during mitosis
Parent terms: is a chromosome movement towards spindle pole; is a mitotic cell cycle process; part of mitotic sister chromatid segregation
Aspect: biological process
Evidence codes: IBA biological aspect of ancestor; IEA electronic annotation

Genes annotated directly (4):
- KATNB1 (katanin regulatory subunit B1): involved in, IEA
- KPNB1 (karyopherin subunit beta 1): involved in, IEA
- KIF18B (kinesin family member 18B): involved in, IBA
- CENPE (centromere protein E): involved in, IEA
